# HIF3A (hypoxia inducible factor 3 subunit alpha)

Organism: Homo sapiens
Source: RegNetwork

Targets (6):
- HIF1A (hypoxia inducible factor 1 subunit alpha)
- EGLN3 (egl-9 family hypoxia inducible factor 3)
- EGLN2 (egl-9 family hypoxia inducible factor 2)
- EPAS1 (endothelial PAS domain protein 1)
- EGLN1 (egl-9 family hypoxia inducible factor 1)
- VHL (von Hippel-Lindau tumor suppressor)
